# spondyloepimetaphyseal dysplasia

Organism: Rattus norvegicus
Source: Rat Genome Database disease ontology annotations
Evidence codes: ISO sequence orthology; ISS sequence or structural similarity

An osteochondrodysplasia that results in abnormalities of bone growth located in vertebral column, located in epiphysis, located in metaphysis.

Genes annotated directly (3):
- Col2a1 (collagen type II alpha 1 chain): ISS from MouseDO
- Kif22 (kinesin family member 22): ISO from ClinVar PMID:22152677
- Rpl13 (ribosomal protein L13): ISO from ClinVar PMID:23956136

Further genes annotated to more specific terms (24):
Slc13a1, Mmp13, Rab33b, Eri1, Smarcal1, Papss2, Exoc6b, Ddrgk1, B3galt6, Trpv4, Dym, Rmp64, Pop1, Nans, Ddr2, Rspry1, Ccn2, Bgn, Aifm1, Matn3, Tonsl, Pisd, Sik3, Ufsp2

Identifier: DOID:0080027
Synonyms: SPONDYLO-EPI-(META)-PHYSEAL DYSPLASIA
Parent terms: is a spinal disease; is a osteochondrodysplasia
Child terms with annotated genes: spondyloepimetaphyseal dysplasia, Pakistani type (1); spondyloepimetaphyseal dysplasia, Li-Shao-Li type (1); Schimke immuno-osseous dysplasia (1); hyposulfatemia with skeletal dysplasia (1); spondyloepimetaphyseal dysplasia, Strudwick type (1); spondyloepimetaphyseal dysplasia, Missouri type (1); spondyloepimetaphyseal dysplasia, Genevieve-type (1); anauxetic dysplasia (2); Dyggve-Melchior-Clausen disease (2); metatropic dysplasia (1); X-linked spondyloepimetaphyseal dysplasia (2); spondylometaepiphyseal dysplasia, short limb-hand type (1); spondyloepimetaphyseal dysplasia with joint laxity (3); spondyloepimetaphyseal dysplasia, Sponastrime type (1); Liberfarb Syndrome (1); Spondyloepimetaphyseal Dysplasia, Krakow Type (1); SPONDYLOEPIMETAPHYSEAL DYSPLASIA, DI ROCCO TYPE (1); Spondyloepimetaphyseal Dysplasia, Guo-Campeau Type (1); Spondyloepimetaphyseal Dysplasia, Shohat Type (1); Spondyloepimetaphyseal Dysplasia, Isidor-Toutain Type (1); Spondyloepimetaphyseal Dysplasia, Borochowitz-Cormier-Daire Type (1); Spondyloepimetaphyseal Dysplasia, Faden-Alkuraya Type (1)
